# polyamine transport

Organism: Candida tropicalis MYA-3404
Source: Gene Ontology annotations
Aspect: biological process
Evidence codes: IEA electronic annotation

The directed movement of polyamines, organic compounds containing two or more amino groups, into, out of or within a cell, or between cells, by means of some agent such as a transporter or pore.

Genes annotated directly (1):
- GPT1 (Gpt1p): acts upstream of or within, IEA

Further genes annotated to more specific terms (4):
- CTRG_05438 (uncharacterized protein)
- DUR3 (Dur3p)
- TPO3 (spermine transporter)
- CTRG_04985 (MFS transporter)

Identifier: GO:0015846
Parent terms: is a nitrogen compound transport
Child terms with annotated genes: spermine transport (1); spermidine transport (3)
